Organism: Homo sapiens
Source: Probes & Drugs

Targets (5):
- KDM4E (lysine demethylase 4E): biochemical pActivity 4.5
- GAA (alpha glucosidase): biochemical pActivity 4.45
- HPGD (15-hydroxyprostaglandin dehydrogenase): biochemical pActivity 4.55
- AMPC: biochemical pActivity 5.85
- HSD17B10 (hydroxysteroid 17-beta dehydrogenase 10): biochemical pActivity 4.75

Compound: WAY-333933
